Organism: Rattus norvegicus
Source: Rat Genome Database disease ontology annotations
Further genes annotated only to more specific terms: 364
Evidence codes: IEP expression pattern; IMP mutant phenotype; ISO sequence orthology

Genes annotated directly (15):
- Adm (adrenomedullin): ISO PMID:15350700
- Agxt (alanine--glyoxylate aminotransferase): ISO from ClinVar PMID:25741868
- Apob (apolipoprotein B): ISO from GAD PMID:15118671
- Apoh (apolipoprotein H): ISO PMID:17626983
- Bmpr2 (bone morphogenetic protein receptor type 2): ISO PMID:18723761
- Cst3 (cystatin C): ISO PMID:19761940
- Cyp1a1 (cytochrome P450, family 1, subfamily a, polypeptide 1): ISO from CTD PMID:19022366
- Dab2ip (DAB2 interacting protein): ISO from CTD PMID:20622881
- Fas (Fas cell surface death receptor): ISO PMID:17075777
- Il6 (interleukin 6): ISO PMID:19397692
- Lipc (lipase C, hepatic type): ISO PMID:18413186
- Mbl2 (mannose binding lectin 2): susceptibility, ISO PMID:15295097
- Mstn (myostatin): IEP PMID:19125275
- Sell (selectin L): IMP PMID:17924279
- Tnfrsf11b (TNF receptor superfamily member 11B): severity, ISO PMID:16115489

Shown not to apply (1):
- Hfe (homeostatic iron regulator)

Disease: peripheral vascular disease
A vascular disease that is characterized by obstruction of vessels not within the coronary, aortic arch vasculature, or brain.
Identifier: DOID:341
Synonyms: peripheral angiopathies; peripheral angiopathy; peripheral vascular diseases
Parent terms: is a vascular disease
Child terms with annotated genes: peripheral artery disease (16); Raynaud disease (12); diabetic angiopathy (206); telangiectasis (141); thromboangiitis obliterans (7); mesenteric vascular occlusion (4); retinal vascular occlusion (22); renal artery disease (5); phlebitis (4); Livedo Reticularis (7); erythromelalgia (2); priapism (3)
